Organism: Drosophila melanogaster
Source: Alliance of Genome Resources disease annotations
Evidence codes: IEA electronic annotation

Associated genes (2):
- disco-r (disco-related): implicated via orthology, IEA based on BNC1 (Hsa), Bnc1 (Mmu)
- disco (disconnected): implicated via orthology, IEA based on BNC1 (Hsa), Bnc1 (Mmu)

Disease: primary ovarian insufficiency 16
A primary ovarian insufficiency that is characterized by onset of amenorrhea early in the fourth decade of life, accompanied by elevated follicle-stimulating hormone levels and low estradiol levels and that has material basis in heterozygous mutation in the BNC1 gene on chromosome 15q25.
Identifier: DOID:0080873
Synonyms: genetic non-acquired premature ovarian failure; POF16; premature ovarian failure 16
Parent terms: is a autosomal dominant disease; is a primary ovarian insufficiency
